# TG(20:2n6/18:3(9Z,12Z,15Z)/22:6(4Z,7Z,10Z,13Z,16Z,19Z))

Organism: Homo sapiens
Source: Harmonizome dataset HMDB Metabolites of Enzymes
Set type: metabolite
Association: protein-metabolite associations by manual literature curation
Measurement: association by literature curation

Genes (34):
CPT1A MTTP LIPG MOGAT2 PNPLA3 APOE APOB LIPF LIPA CETP APOA4 DGAT2 DGAT1 APOA1 CPT2 MOGAT1 CES1 PNLIP LPL CEL PNLIPRP1 LIPE P4HB CD36 APOA5
LIPC CPT1B MOGAT3 SLC27A1 PLB1 PNLIPRP2 APOC3 MGLL PNPLA4

Link: http://www.hmdb.ca/metabolites/HMDB53574
